microRNA set: Nsl1
Species: Mus musculus
Database: miEAA, TransmiR Transcription factors precursor

microRNAs (18):
- mmu-mir-12188
- mmu-mir-1896
- mmu-mir-3062
- mmu-mir-3084-1
- mmu-mir-3094
- mmu-mir-324
- mmu-mir-3473d
- mmu-mir-3473g
- mmu-mir-423
- mmu-mir-6900
- mmu-mir-6903
- mmu-mir-6905
- mmu-mir-6907
- mmu-mir-6966
- mmu-mir-697
- mmu-mir-6984
- mmu-mir-7065
- mmu-mir-7674
